Phenotype: ectropion
Species: Mus musculus
Database: Mouse Genome Informatics, Mammalian Phenotype annotations of single-gene genotypes
Description: abnormal eversion of the upper or lower eyelid that leaves the eye exposed and dry
Identifier: MP:0006164
Synonyms: everted eye lids; everted eyelids; rolled out eyelids
Parent terms: is a abnormal eyelid morphology

Genes whose perturbation gives this phenotype (1):
- Plg (plasminogen): Plg<tm1Jld>/Plg<tm1Jld> PMID:9473227
